Set: GOBP_NEGATIVE_REGULATION_OF_PROTEIN_BINDING
Species: Mus musculus
Database: MSigDB 2026.2.Mm, GO biological process
Description: negative regulation of protein binding
Exact source: GO:0032091

Members (7):
- Ddx11 (DEAD/H box helicase 11)
- Efhb (EF hand domain family, member B)
- Gtf2f1 (general transcription factor IIF, polypeptide 1)
- Itgb1bp1 (integrin beta 1 binding protein 1)
- Psme3ip1 (proteasome activator subunit 3 interacting protein 1)
- Ptprf (protein tyrosine phosphatase receptor type F)
- Sympk (symplekin)
